branched-chain amino acid transport
Canis lupus familiaris, Gene Ontology annotations

The directed movement of branched-chain amino acids into, out of or within a cell, or between cells, by means of some agent such as a transporter or pore. Branched-chain amino acids are amino acids with a branched carbon skeleton without rings.

Identifier: GO:0015803
Synonyms: branched-chain aliphatic amino acid transport; branched-chain amino-acid anion transport
Parent terms: is a carboxylic acid transport; is a nitrogen compound transport
Child terms with annotated genes: isoleucine transport (3); L-leucine transport (8); valine transport (3)
Aspect: biological process
Evidence codes: IBA biological aspect of ancestor; IEA electronic annotation

Genes annotated directly (3):
- SLC6A14 (solute carrier family 6 member 14): involved in, IEA
- SLC25A44 (solute carrier family 25 member 44): involved in, IBA; IEA
- SLC38A9 (solute carrier family 38 member 9): involved in, IEA

Further genes annotated to more specific terms (8):
SLC3A2 SLC6A17 SLC6A15 SLC7A8 LLGL2 SLC7A5 SLC43A2 SLC7A6
